Organism: Homo sapiens
Source: Harmonizome dataset DisGeNET Gene-Disease Associations
Set type: disease
Association: gene-disease associations curated from genetic association studies
Measurement: genetic association by data aggregation from genome-wide association and other genetic association studies

Genes (138):
- ABCB1 (ATP binding cassette subfamily B member 1)
- ABCB6 (ATP binding cassette subfamily B member 6 (LAN blood group))
- ABCC1 (ATP binding cassette subfamily C member 1 (ABCC1 blood group))
- AKT1 (AKT serine/threonine kinase 1)
- APP (amyloid beta precursor protein)
- AR (androgen receptor)
- ARHGAP24 (Rho GTPase activating protein 24)
- ARHGEF2 (Rho/Rac guanine nucleotide exchange factor 2)
- ARHGEF28 (Rho guanine nucleotide exchange factor 28)
- BMI1 (BMI1 proto-oncogene, polycomb ring finger)
- BRCA1 (BRCA1 DNA repair associated)
- BRCA2 (BRCA2 DNA repair associated)
- CCN1 (cellular communication network factor 1)
- CD274 (CD274 molecule)
- CD276 (CD276 molecule)
- CD9 (CD9 molecule)
- CDK4 (cyclin dependent kinase 4)
- CDK6 (cyclin dependent kinase 6)
- CEACAM3 (CEA cell adhesion molecule 3)
- CEACAM5 (CEA cell adhesion molecule 5)
- CEACAM7 (CEA cell adhesion molecule 7)
- CHST15 (carbohydrate sulfotransferase 15)
- COL11A2 (collagen type XI alpha 2 chain)
- COMMD3-BMI1 (COMMD3-BMI1 readthrough)
- CREBBP (CREB binding lysine acetyltransferase)
- CSF3 (colony stimulating factor 3)
- CTNNB1 (catenin beta 1)
- CXCL8 (C-X-C motif chemokine ligand 8)
- CYP17A1 (cytochrome P450 family 17 subfamily A member 1)
- CYP19A1 (cytochrome P450 family 19 subfamily A member 1)
- CYP2B6 (cytochrome P450 family 2 subfamily B member 6)
- CYP2C19 (cytochrome P450 family 2 subfamily C member 19)
- CYP2D6 (cytochrome P450 family 2 subfamily D member 6 (gene/pseudogene))
- DPYD (dihydropyrimidine dehydrogenase)
- EGF (epidermal growth factor)
- EGFR (epidermal growth factor receptor)
- ERBB2 (erb-b2 receptor tyrosine kinase 2)
- ESR1 (estrogen receptor 1)
- EZH2 (enhancer of zeste 2 polycomb repressive complex 2 subunit)
- FASN (fatty acid synthase)
- FOXF2 (forkhead box F2)
- GATA3 (GATA binding protein 3)
- GLS (glutaminase)
- GSTM1 (glutathione S-transferase mu 1)
- GSTM2 (glutathione S-transferase mu 2)
- GSTP1 (glutathione S-transferase pi 1)
- HDAC9 (histone deacetylase 9)
- HLA-DQA1 (major histocompatibility complex, class II, DQ alpha 1)
- HLA-DRB1 (major histocompatibility complex, class II, DR beta 1)
- HMGB3 (high mobility group box 3)
- HSF1 (heat shock transcription factor 1)
- HSP90AA1 (heat shock protein 90 alpha family class A member 1)
- IGF1R (insulin like growth factor 1 receptor)
- IGFBP3 (insulin like growth factor binding protein 3)
- IL2 (interleukin 2)
- IL25 (interleukin 25)
- IL6 (interleukin 6)
- JAG1 (jagged canonical Notch ligand 1)
- KDM4A (lysine demethylase 4A)
- KDR (kinase insert domain receptor)
- KPNA2 (karyopherin subunit alpha 2)
- KRT7 (keratin 7)
- KSR1 (kinase suppressor of ras 1)
- LIN28A (lin-28 RNA binding posttranscriptional regulator A)
- MAOA (monoamine oxidase A)
- MAP1LC3B (microtubule associated protein 1 light chain 3 beta)
- MAPT (microtubule associated protein tau)
- MDM2 (MDM2 proto-oncogene)
- MDM4 (MDM4 regulator of p53)
- MED1 (mediator complex subunit 1)
- MELK (maternal embryonic leucine zipper kinase)
- MIB1 (MIB E3 ubiquitin protein ligase 1)
- MKI67 (marker of proliferation Ki-67)
- MPZL2 (myelin protein zero like 2)
- MSH3 (mutS homolog 3)
- MTDH (metadherin)
- MTHFR (methylenetetrahydrofolate reductase)
- MTOR (mechanistic target of rapamycin kinase)
- MUC1 (mucin 1, cell surface associated)
- MYDGF (myeloid derived growth factor)
- NCOA1 (nuclear receptor coactivator 1)
- NEU1 (neuraminidase 1)
- NEURL1 (neuralized E3 ubiquitin protein ligase 1)
- NF2 (NF2, moesin-ezrin-radixin like (MERLIN) tumor suppressor)
- NFATC2 (nuclear factor of activated T cells 2)
- NME1 (NME/NM23 nucleoside diphosphate kinase 1)
- NOTCH3 (notch receptor 3)
- NQO1 (NAD(P)H quinone dehydrogenase 1)
- OCA2 (OCA2 melanosomal transmembrane protein)
- PALB2 (partner and localizer of BRCA2)
- PARP1 (poly(ADP-ribose) polymerase 1)
- PGR (progesterone receptor)
- PIK3CA (phosphatidylinositol-4,5-bisphosphate 3-kinase catalytic subunit alpha)
- PIK3CB (phosphatidylinositol-4,5-bisphosphate 3-kinase catalytic subunit beta)
- PIK3CD (phosphatidylinositol-4,5-bisphosphate 3-kinase catalytic subunit delta)
- PIK3CG (phosphatidylinositol-4,5-bisphosphate 3-kinase catalytic subunit gamma)
- PIMREG (PICALM interacting mitotic regulator)
- PLAT (plasminogen activator, tissue type)
- PRKN (parkin RBR E3 ubiquitin protein ligase)
- PRL (prolactin)
- PSG2 (pregnancy specific beta-1-glycoprotein 2)
- PTEN (phosphatase and tensin homolog)
- RASSF1 (Ras association domain family member 1)
- RHBDD2 (rhomboid domain containing 2)
- RIPK2 (receptor interacting serine/threonine kinase 2)
- RRM1 (ribonucleotide reductase catalytic subunit M1)
- RRM2B (ribonucleotide reductase regulatory TP53 inducible subunit M2B)
- SLC26A4 (solute carrier family 26 member 4)
- SLC2A4RG (SLC2A4 regulator)
- SMAD3 (SMAD family member 3)
- SMUG1 (single-strand-selective monofunctional uracil-DNA glycosylase 1)
- SND1 (staphylococcal nuclease and tudor domain containing 1)
- SOD2 (superoxide dismutase 2)
- SOX2 (SRY-box transcription factor 2)
- SPP1 (secreted phosphoprotein 1)
- SRC (SRC proto-oncogene, non-receptor tyrosine kinase)
- SYK (spleen associated tyrosine kinase)
- TBC1D9 (TBC1 domain family member 9)
- TEX46 (testis expressed 46)
- TGFB1 (transforming growth factor beta 1)
- TLR4 (toll like receptor 4)
- TLR6 (toll like receptor 6)
- TOP2A (DNA topoisomerase II alpha)
- TP53 (tumor protein p53)
- TP73 (tumor protein p73)
- TPT1 (tumor protein, translationally-controlled 1)
- TRAF2 (TNF receptor associated factor 2)
- TRIM28 (tripartite motif containing 28)
- TWIST1 (twist family bHLH transcription factor 1)
- TYMS (thymidylate synthetase)
- UBL5 (ubiquitin like 5)
- USP8 (ubiquitin specific peptidase 8)
- VEGFA (vascular endothelial growth factor A)
- WIF1 (Wnt inhibitory factor 1)
- WNT1 (Wnt family member 1)
- WWOX (WW domain containing oxidoreductase)
- XIAP (X-linked inhibitor of apoptosis)
- XPR1 (xenotropic and polytropic retrovirus receptor 1)

Gene set: Advanced Breast Cancer
Link: https://www.disgenet.org/browser/0/1/0/C3495917
